Bruck syndrome
Danio rerio, Alliance of Genome Resources disease annotations

A syndrome characterized by a combination of multiple joint contractures and osteogenesis imperfecta.

Identifier: DOID:0060231
Synonyms: osteogenesis imperfecta with congenital joint contractures
Parent terms: is a arthrogryposis multiplex congenita; is a osteogenesis imperfecta; is a syndrome
Evidence codes: IEA electronic annotation; TAS traceable author statement

Associated genes (1):
- plod2 (procollagen-lysine, 2-oxoglutarate 5-dioxygenase 2): implicated, TAS (sa1768) PMID:28884682; TAS (sa1768) PMID:27541483 | implicated via orthology, IEA based on Plod2 (Mmu)
